gentian violet
Homo sapiens, DrugCentral

Targets (25):
- ACHE (acetylcholinesterase (Yt blood group)): pIC50 5.233; enzyme
- ADORA2A (adenosine A2a receptor): pKi 5.724; gpcr
- ADORA3 (adenosine A3 receptor): pKi 5.628; gpcr
- ADRA1D (adrenoceptor alpha 1D): pKi 6.012; gpcr
- ADRA2A (adrenoceptor alpha 2A): pKi 6.697; gpcr
- ADRA2B (adrenoceptor alpha 2B): pKi 6.241; gpcr
- ADRA2C (adrenoceptor alpha 2C): pKi 6.562; gpcr
- CHRM1 (cholinergic receptor muscarinic 1): pKi 6.578; gpcr
- CHRM2 (cholinergic receptor muscarinic 2): pKi 6.294; gpcr
- CHRM3 (cholinergic receptor muscarinic 3): pKi 6.037; gpcr
- CHRM4 (cholinergic receptor muscarinic 4): pKi 6.854; gpcr
- CHRM5 (cholinergic receptor muscarinic 5): pKi 6.416; gpcr
- CYP2D6 (cytochrome P450 family 2 subfamily D member 6 (gene/pseudogene)): pIC50 6.084; enzyme
- CYP3A4 (cytochrome P450 family 3 subfamily A member 4): pIC50 5.44; enzyme
- DRD1 (dopamine receptor D1): pKi 5.809; gpcr
- DRD2 (dopamine receptor D2): pKi 5.975; gpcr
- DRD3 (dopamine receptor D3): pKi 6.55; gpcr
- EGFR (epidermal growth factor receptor): pIC50 6.325; kinase
- FYN (FYN proto-oncogene, Src family tyrosine kinase): pIC50 5.668; kinase
- HRH2 (histamine receptor H2): pKi 5.945; gpcr
- HTR2A (5-hydroxytryptamine receptor 2A): pKi 6.124; gpcr
- OPRK1 (opioid receptor kappa 1): pKi 6.21; gpcr
- OPRM1 (opioid receptor mu 1): pKi 6.06; gpcr
- SLC6A3 (solute carrier family 6 member 3): pKi 5.49; transporter
- TACR2 (tachykinin receptor 2): pKi 6.252; gpcr
